Organism: Homo sapiens
Source: Gene Ontology annotations
Aspect: biological process
Evidence codes: IEA electronic annotation; ISS sequence or structural similarity

Genes annotated directly (3):
- ROCK2 (Rho associated coiled-coil containing protein kinase 2): involved in, ISS (occurs in aortic endothelial cell; part of regulation of cellular response to hypoxia)
- NOS3 (nitric oxide synthase 3): involved in, ISS; IEA
- HTR2C (5-hydroxytryptamine receptor 2C): involved in, ISS; IEA

Further genes annotated to more specific terms (122):
- ABAT (4-aminobutyrate aminotransferase)
- ACP3 (acid phosphatase 3)
- ADORA1 (adenosine A1 receptor)
- ADRB2 (adrenoceptor beta 2)
- APP (amyloid beta precursor protein)
- ATPSCKMT (ATP synthase c subunit lysine N-methyltransferase)
- AVP (arginine vasopressin)
- AVPR1A (arginine vasopressin receptor 1A)
- BAIAP2 (BAR/IMD domain containing adaptor protein 2)
- CARTPT (CART prepropeptide)
- CBLN1 (cerebellin 1 precursor)
- CCL3 (C-C motif chemokine ligand 3)
- CCN3 (cellular communication network factor 3)
- CDK18 (cyclin dependent kinase 18)
- CHRNA2 (cholinergic receptor nicotinic alpha 2 subunit)
- CHRNA7 (cholinergic receptor nicotinic alpha 7 subunit)
- CHRNB4 (cholinergic receptor nicotinic beta 4 subunit)
- CST7 (cystatin F)
- CUX2 (cut like homeobox 2)
- DAG1 (dystroglycan 1)
- DICER1 (dicer 1, ribonuclease III)
- DLG4 (discs large MAGUK scaffold protein 4)
- DVL1 (dishevelled segment polarity protein 1)
- EGR2 (early growth response 2)
- EIF2AK3 (eukaryotic translation initiation factor 2 alpha kinase 3)
- EIF4A3 (eukaryotic translation initiation factor 4A3)
- ELOVL4 (ELOVL fatty acid elongase 4)
- FABP5 (fatty acid binding protein 5)
- FGF12 (fibroblast growth factor 12)
- FMR1 (fragile X messenger ribonucleoprotein 1)
- GBA1 (glucosylceramidase beta 1)
- GHRL (ghrelin and obestatin prepropeptide)
- GHSR (growth hormone secretagogue receptor)
- GLRA1 (glycine receptor alpha 1)
- GPR171 (G protein-coupled receptor 171)
- GRIA1 (glutamate ionotropic receptor AMPA type subunit 1)
- GRIK2 (glutamate ionotropic receptor kainate type subunit 2)
- GRIN1 (glutamate ionotropic receptor NMDA type subunit 1)
- GRIN2A (glutamate ionotropic receptor NMDA type subunit 2A)
- GRIN2B (glutamate ionotropic receptor NMDA type subunit 2B)
- GRIN2C (glutamate ionotropic receptor NMDA type subunit 2C)
- GRIN2D (glutamate ionotropic receptor NMDA type subunit 2D)
- GRM1 (glutamate metabotropic receptor 1)
- GRM5 (glutamate metabotropic receptor 5)
- GRP (gastrin releasing peptide)
- HCRT (hypocretin neuropeptide precursor)
- IGF1 (insulin like growth factor 1)
- IL10 (interleukin 10)
- IL10RA (interleukin 10 receptor subunit alpha)
- ITGA2 (integrin subunit alpha 2)
- ITGAX (integrin subunit alpha X)
- JAM2 (junctional adhesion molecule 2)
- LPIN1 (lipin 1)
- LRRK2 (leucine rich repeat kinase 2)
- MAG (myelin associated glycoprotein)
- MAPK8IP2 (mitogen-activated protein kinase 8 interacting protein 2)
- MGLL (monoglyceride lipase)
- MIR30B (microRNA 30b)
- MRGPRX1 (MAS related GPR family member X1)
- MTMR2 (myotubularin related protein 2)
- MTNR1B (melatonin receptor 1B)
- MYRF (myelin regulatory factor)
- NALCN (sodium leak channel, non-selective)
- NALF1 (NALCN channel auxiliary factor 1)
- NCMAP (non-compact myelin associated protein)
- NLGN1 (neuroligin 1)
- NLGN2 (neuroligin 2)
- NLGN3 (neuroligin 3)
- NLGN4X (neuroligin 4 X-linked)
- NMU (neuromedin U)
- NPY2R (neuropeptide Y receptor Y2)
- NRDC (nardilysin convertase)
- NRXN1 (neurexin 1)
- NTSR1 (neurotensin receptor 1)
- OPRPN (opiorphin prepropeptide)
- PARD3 (par-3 family cell polarity regulator)
- PIRT (phosphoinositide interacting regulator of transient receptor potential channels)
- PNOC (prepronociceptin)
- PRKAR1B (protein kinase cAMP-dependent type I regulatory subunit beta)
- PRKCZ (protein kinase C zeta)
- PRKN (parkin RBR E3 ubiquitin protein ligase)
- PTEN (phosphatase and tensin homolog)
- PTK2B (protein tyrosine kinase 2 beta)
- QKI (QKI, KH domain containing RNA binding)
- RELN (reelin)
- RGS4 (regulator of G protein signaling 4)
- RIMS1 (regulating synaptic membrane exocytosis 1)
- RIMS2 (regulating synaptic membrane exocytosis 2)
- RNF10 (ring finger protein 10)
- RNF220 (ring finger protein 220)
- S100B (S100 calcium binding protein B)
- SHANK1 (SH3 and multiple ankyrin repeat domains 1)
- SHANK3 (SH3 and multiple ankyrin repeat domains 3)
- SLC8A2 (solute carrier family 8 member A2)
- SLC8A3 (solute carrier family 8 member A3)
- SMR3A (submaxillary gland androgen regulated protein 3A)
- SMR3B (submaxillary gland androgen regulated protein 3B)
- SOX10 (SRY-box transcription factor 10)
- SPX (spexin hormone)
- SSH1 (slingshot protein phosphatase 1)
- STX1A (syntaxin 1A)
- STX1B (syntaxin 1B)
- TAC1 (tachykinin precursor 1)
- TAC4 (tachykinin precursor 4)
- TBC1D24 (TBC1 domain family member 24)
- TENM4 (teneurin transmembrane protein 4)
- TMEM100 (transmembrane protein 100)
- TMEM108 (transmembrane protein 108)
- TMEM25 (transmembrane protein 25)
- TMEM98 (transmembrane protein 98)
- TNF (tumor necrosis factor)
- TNFRSF1B (TNF receptor superfamily member 1B)
- TNFRSF21 (TNF receptor superfamily member 21)
- TPPP (tubulin polymerization promoting protein)
- TRPA1 (transient receptor potential cation channel subfamily A member 1)
- UNC13B (unc-13 homolog B)
- UNC79 (unc-79 subunit of NALCN channel complex)
- UNC80 (unc-80 subunit of NALCN channel complex)
- WNT7A (Wnt family member 7A)
- ZFHX2 (zinc finger homeobox 2)
- ZMYND8 (zinc finger MYND-type containing 8)
- ZNF488 (zinc finger protein 488)

GO term: regulation of nervous system process
Any process that modulates the frequency, rate or extent of a neurophysiological process, an organ system process carried out by any of the organs or tissues of the nervous system.
Identifier: GO:0031644
Synonyms: regulation of neurological process; regulation of neurological system process; regulation of neurophysiological process
Parent terms: is a regulation of system process
Regulates: regulates nervous system process
Child terms with annotated genes: negative regulation of nervous system process (16); positive regulation of nervous system process (39); regulation of sensory perception (23); regulation of transmission of nerve impulse (20); modulation of excitatory postsynaptic potential (49); modulation of inhibitory postsynaptic potential (9)
